transmembrane monodehydroascorbate reductase activity
Xenopus laevis, Gene Ontology annotations

Oxidation of monodehydroascorbate outside of a membrane coupled to the reduction of L-ascorbate to monodehydro-L-ascorbate radical on the inner side of a membrane. Electrons get transferred across the membrane during the reaction.

Identifier: GO:0140575
Parent terms: is a oxidoreductase activity
Aspect: molecular function
Evidence codes: IEA electronic annotation; ISS sequence or structural similarity

Genes annotated directly (2):
- cyb561.L (cytochrome b561 L homeolog): enables, ISS
- cybrd1.L (cytochrome b reductase 1 L homeolog): enables, ISS; IEA
